Organism: Homo sapiens
Source: Harmonizome dataset Pathway Commons Protein-Protein Interactions
Set type: interacting protein
Association: protein-protein associations from low-throughput or high-throughput protein-protein interaction data
Measurement: association by data aggregation

Genes (82):
ABL1 ACAA2 ACD AKT1 ANXA2 ATP5F1B CCT5 CDKN1B CIB1 CTNNB1 DCAF1 DDB1 DDX51 DKC1 DYNLL1 DYRK2 EIF2S1 ENO1 FAAP24 GLA GNL3L HSP90AA1 HSPA1B HSPA4 IFNG
IL2 IREB2 IRF1 MCRS1 MDM2 MKRN1 MTOR NAF1 NAT10 NHP2 NOP10 NUCLEOLIN PABPC1 PBK PFDN1 PHF20L1 PIF1 PINX1 PML POT1 PPIA PRKCA PTGES3 RELA RPS6KB1
RUVBL1 RUVBL2 SERBP1 SLC7A11 SMARCA2 SMARCA4 SMARCC2 SMARCE1 SMG5 SMG6 SRC STEAP4 STUB1 TEP1 TERF1 TGFBR2 TIMM21 TPP1 TUBA1B U2SURP UBC UBD UBE2D3 UBE3A UBR5
UPF1 WRAP53 XPO1 XRCC5 XRCC6 YWHAQ YWHAZ

Gene list: TERT
telomerase reverse transcriptase. Telomerase is a ribonucleoprotein polymerase that maintains telomere ends by addition of the telomere repeat TTAGGG. The enzyme consists of a protein component with reverse transcriptase activity, encoded by this gene, and an RNA component which serves as a template for the telomere repeat. Telomerase expression plays a role in cellular senescence, as it is normally repressed in postnatal somatic cells resulting in progressive shortening of telomeres. Deregulation of telomerase expression in somatic cells may be involved in oncogenesis. Studies in mouse suggest that telomerase also participates in chromosomal repair, since de novo synthesis of telomere repeats may occur at double-stranded breaks. Alternatively spliced variants encoding different isoforms of telomerase reverse transcriptase have been identified; the full-length sequence of some variants has not been determined. Alternative splicing at this locus is thought to be one mechanism of regulation of telomerase activity. [provided by RefSeq, Jul 2008] (NCBI Entrez Gene Database, 7015)
Link: http://www.ncbi.nlm.nih.gov/gene/7015
